Organism: Mus musculus
Source: DoRothEA, low-confidence levels D and E
Confidence scale: A (highest, curated) to E (lowest, predicted from motifs or co-expression)

Confidence E, negative mode of regulation (79):
- Adgra2 (adhesion G protein-coupled receptor A2)
- Anks4b (ankyrin repeat and sterile alpha motif domain containing 4B)
- Asic1 (acid-sensing ion channel 1)
- B3gnt9 (UDP-GlcNAc:betaGal beta-1,3-N-acetylglucosaminyltransferase 9)
- C1ra (complement component 1, r subcomponent A)
- C1rb (complement component 1, r subcomponent B)
- C2 (complement C2)
- C3 (complement component 3)
- Ca5a (carbonic anhydrase 5A)
- Capn5 (calpain 5)
- Ccdc80 (coiled-coil domain containing 80)
- Cd6 (CD6 antigen)
- Cdon (cell adhesion associated, oncogene regulated)
- Cercam (cerebral endothelial cell adhesion molecule)
- Cfb (complement factor B)
- Cfi (complement component factor i)
- Cgref1 (cell growth regulator with EF hand domain 1)
- Clec11a (C-type lectin domain family 11, member a)
- Clstn3 (calsyntenin 3)
- Col1a1 (collagen, type I, alpha 1)
- Col5a1 (collagen, type V, alpha 1)
- Cpxm1 (carboxypeptidase X, M14 family member 1)
- Crmp1 (collapsin response mediator protein 1)
- Crocc2 (ciliary rootlet coiled-coil, rootletin family member 2)
- Dnajc22 (DnaJ heat shock protein family (Hsp40) member C22)
- Dydc1 (DPY30 domain containing 1)
- Emilin1 (elastin microfibril interfacer 1)
- Exoc3l4 (exocyst complex component 3-like 4)
- Fam20a (FAM20A, golgi associated secretory pathway pseudokinase)
- Flrt2 (fibronectin leucine rich transmembrane protein 2)
- Fmo1 (flavin containing monooxygenase 1)
- Frmpd3 (FERM and PDZ domain containing 3)
- Galnt16 (polypeptide N-acetylgalactosaminyltransferase 16)
- Gas2l3 (growth arrest-specific 2 like 3)
- Glt8d2 (glycosyltransferase 8 domain containing 2)
- Gpr161 (G protein-coupled receptor 161)
- Gpr68 (G protein-coupled receptor 68)
- Hdac10 (histone deacetylase 10)
- Hhipl1 (hedgehog interacting protein-like 1)
- Htr2b (5-hydroxytryptamine (serotonin) receptor 2B)
- Icmt (isoprenylcysteine carboxyl methyltransferase)
- Igfn1 (immunoglobulin-like and fibronectin type III domain containing 1)
- Kcp (kielin/chordin-like protein)
- Lrrn2 (leucine rich repeat protein 2, neuronal)
- Man1c1 (mannosidase, alpha, class 1C, member 1)
- Mgat4c (MGAT4 family, member C)
- Mmp23 (matrix metallopeptidase 23)
- Mrc2 (mannose receptor, C type 2)
- Ndufa3 (NADH:ubiquinone oxidoreductase subunit A3)
- Nfix (nuclear factor I/X)
- Nid2 (nidogen 2)
- Nphs1 (nephrosis 1, nephrin)
- Nrxn2 (neurexin II)
- Nuggc (nuclear GTPase, germinal center associated)
- Oaf (out at first homolog)
- Omg (oligodendrocyte myelin glycoprotein)
- Pcdhb16 (protocadherin beta 16)
- Pcolce (procollagen C-endopeptidase enhancer protein)
- Preb (prolactin regulatory element binding)
- Prn (prion protein readthrough transcript)
- Prnd (prion like protein doppel)
- Ptk7 (PTK7 protein tyrosine kinase 7)
- Ret (ret proto-oncogene)
- Rimbp2 (RIMS binding protein 2)
- Sfrp2 (secreted frizzled-related protein 2)
- Sfrp4 (secreted frizzled-related protein 4)
- Shank1 (SH3 and multiple ankyrin repeat domains 1)
- Slc13a5 (solute carrier family 13 (sodium-dependent citrate transporter), member 5)
- Slc16a2 (solute carrier family 16 (monocarboxylic acid transporters), member 2)
- Slc45a3 (solute carrier family 45, member 3)
- Slitrk2 (SLIT and NTRK-like family, member 2)
- Smo (smoothened, frizzled class receptor)
- Spon2 (spondin 2, extracellular matrix protein)
- Ssc5d (scavenger receptor cysteine rich family, 5 domains)
- Tdo2 (tryptophan 2,3-dioxygenase)
- Tnfsf13b (tumor necrosis factor (ligand) superfamily, member 13b)
- Wt1 (WT1 transcription factor)
- Zc3h11d (zinc finger CCCH-type containing 11D)
- Zfp78 (zinc finger protein 78)

Transcription factor: Tcf23 (transcription factor 23)
